Relations of Homo sapiens AZI2 in curated interaction databases, through Pathway Commons

AZI2 interacts with APBA3 (IntAct/BioGRID) [PMID 21903422, 28514442, 33961781]; BBOX1 (IntAct/BioGRID) [PMID 26186194, 28514442, 33961781]; BICD1 (BioGRID) [PMID 28718761]; C9orf72 (BioGRID) [PMID 27103069]; CALCOCO2 (IntAct/BioGRID) [PMID 21903422, 28514442, 29146913, 30459273, 33961781]; CEP135 (BioGRID) [PMID 34079125]; CUL3 (BioGRID) [PMID 35563538]; EGLN3 (IntAct/BioGRID) [PMID 26972000]; FAM107A (BioGRID) [PMID 28604741]; GABARAP (IntAct) [PMID 37219487]; GABARAPL1 (IntAct) [PMID 37219487]; GABARAPL2 (IntAct) [PMID 37219487]; HIF1AN (BioGRID) [PMID 26972000]; HNF4A (BIND) [PMID 14988562]; IKBKE (IntAct/BioGRID) [PMID 17568778, 21903422, 21931555]; KRTAP19-7 (BioGRID) [PMID 33961781]; MIB1 (BioGRID) [PMID 21903422]; MIB2 (IntAct) [PMID 21903422]; MTPAP (BioGRID) [PMID 21903422]; N4BP1 (BioGRID) [PMID 21903422]; NAA10 (BioGRID) [PMID 33961781]; PIP (BioGRID) [PMID 33961781]; RB1CC1 (BioGRID) [PMID 30853402]; RNF31 (BioGRID) [PMID 21903422]; S100P (BioGRID) [PMID 33961781].
AZI2 interacts with TAX1BP1 (BioGRID) [PMID 30459273]; TBK1 (IntAct/DIP/BioGRID) [PMID 14560022, 14743216, 17568778, 21903422, 21931555, 23286385 and 6 more]; TBKBP1 (BioGRID) [PMID 17568778]; TNF (BioGRID) [PMID 30420664]; TNFAIP3 (IntAct/BioGRID) [PMID 30561431]; TRAF3 (BioGRID) [PMID 21903422]; TRIM38 (BioGRID) [PMID 22539786]; TXLNA (BioGRID) [PMID 21903422]; TXLNG (BioGRID) [PMID 21903422].
AZI2 is in a complex with CDC37 (CORUM) [PMID 14743216]; HSP90AA1 (CORUM) [PMID 14743216]; HSP90AB1 (CORUM) [PMID 14743216]; IKBKE (IntAct) [PMID 14681455, 17142768, 21931631, 23395801]; TANK (CORUM) [PMID 14743216]; TBK1 (IntAct/CORUM) [PMID 14681455, 14743216, 17142768, 21931631, 23395801]; TBKBP1 (CORUM) [PMID 14743216]; TRAF2 (CORUM) [PMID 14743216].